# bilirubin transport

Organism: Canis lupus familiaris
Source: Gene Ontology annotations
Aspect: biological process
Evidence codes: IEA electronic annotation

The directed movement of bilirubin into, out of or within a cell, or between cells, by means of some agent such as a transporter or pore.

Genes annotated directly (1):
- ABCC2 (ATP binding cassette subfamily C member 2): involved in, IEA

Identifier: GO:0015723
Parent terms: is a dicarboxylic acid transport; is a nitrogen compound transport
